Kinase: PRKDC (protein kinase, DNA-activated, catalytic subunit)
Organism: Homo sapiens
Source: KEA3, prePPI library
Content: binding partners predicted by PrePPI

Interacting proteins (1960):
AAAS, AAMP, AANAT, AATF, ABCA4, ABCC5, ABCC9, ABCG5, ABHD2, ABI1, ABI2, ABI3, ABL1, ABL2, ABRAXAS1, ACACA, ACD, ACIN1, ACOT11, ACP5, ACR, ACTL6A, ACVR1, ACVR2A, ACVR2B,
ADAM10, ADAM17, ADCY10, ADCY2, ADCY3, ADCY4, ADCY6, ADCY7, ADD2, ADGRG1, ADGRL1, ADIPOQ, ADNP, ADORA2A, ADORA2B, ADRA1B, ADRA2A, ADRB2, AEN, AFG2A, AGFG1, AGGF1, AGO2, AHSG, AHSP,
AICDA, AIDA, AIFM1, AIMP1, AIP, AIPL1, AIRE, AKAP1, AKAP3, AKT1, AKT2, ALDOA, ALKBH3, ALKBH8, ALMS1, ALPK1, ALPK3, ALS2, ALX4, AMFR, AMHR2, ANAPC5, ANGPT2, ANGPTL4, ANKRD11,
ANLN, ANXA7, AP1B1, AP2A1, AP2A2, AP2B1, AP2M1, AP2S1, AP3B1, AP3S1, APBA2, APBA3, APBB1, APC, APEX2, APLF, APOA1, APOBEC1, APP, APPL1, APTX, AR, ARHGEF18, ARHGEF6, ARHGEF7,
ARID1A, ARID2, ARID4B, ARID5B, ARIH2, ARL13B, ARNT, ASB5, ASF1A, ASF1B, ASGR2, ASH2L, ASNS, ASPM, ATAD5, ATF6, ATG101, ATG4C, ATG5, ATM, ATMIN, ATP23, ATP6V0A2, ATP7A, ATR,
ATRIP, ATRX, ATXN1, ATXN2, ATXN3, AUP1, AURKA, AURKB, AXIN1, AXIN2, B2M, B4GALT1, BABAM1, BABAM2, BAD, BAG3, BAG4, BAIAP2, BANF1, BANK1, BARD1, BARHL2, BARX1, BARX2, BAX,
BAZ1A, BAZ1B, BBS1, BBS2, BBS4, BBS7, BCAR1, BCL10, BCL11A, BCL11B, BCL2, BCL2L1, BCL3, BCL6, BCL9L, BCOR, BCR, BDKRB2, BDNF, BECN1, BIRC5, BIRC6, BLM, BLNK, BMAL1,
BMI1, BMP10, BMP2, BMP4, BMP6, BMP7, BMPR1A, BMPR1B, BMPR2, BPTF, BRAF, BRAT1, BRCA1, BRCA2, BRCC3, BRD2, BRD7, BRIP1, BSG, BTK, BTLA, BUB1, BUB1B, C1D, C1GALT1,
C1QB, C1QBP, C1RL, C1S, C2, C2CD3, C4BPA, CABIN1, CACNA1G, CACNB4, CAD, CADM1, CALCOCO1, CALCRL, CALR, CAMKK2, CAND1, CAPN10, CARD11, CARD9, CASC3, CASK, CASP1, CASP2, CASP3,
CASP6, CASP7, CASP8, CASP8AP2, CASP9, CAT, CATSPER2, CBFA2T3, CBFB, CBLB, CBLL1, CBX1, CBX3, CCDC8, CCDC88A, CCDC88C, CCKAR, CCKBR, CCL2, CCNA2, CCNB1, CCNC, CCND1, CCND2, CCNE1,
CCNE2, CCNT1, CCR4, CD1B, CD1D, CD2, CD27, CD276, CD28, CD2AP, CD37, CD38, CD3D, CD3E, CD3G, CD4, CD40, CD40LG, CD44, CD47, CD5, CD55, CD7, CD74, CD79A,
CD80, CD81, CD86, CD8A, CD8B, CDC25A, CDC42, CDC5L, CDC6, CDC7, CDC73, CDH1, CDH13, CDH2, CDK1, CDK12, CDK13, CDK2, CDK5, CDK5R1, CDK5RAP1, CDK5RAP2, CDK6, CDK8, CDKN1A,
CDKN1B, CDKN2A, CDKN2AIP, CDON, CDT1, CDX2, CDX4, CEBPA, CEBPG, CELF1, CELF4, CELSR2, CENPA, CENPE, CENPI, CEP43, CEP57, CEP97, CER1, CERT1, CETN2, CFI, CFLAR, CFTR, CHAF1A,
CHAF1B, CHD1, CHD1L, CHD4, CHD6, CHD7, CHD8, CHEK1, CHEK2, CHERP, CHRNA3, CHRNB2, CHUK, CIAPIN1, CIB1, CIITA, CIT, CIZ1, CLCF1, CLEC7A, CLIC4, CLK1, CLK4, CLN3, CLNK,
CLNS1A, CLOCK, CLPTM1, CLSPN, CLTC, CNKSR3, CNOT10, CNOT12, CNOT7, CNTF, CNTN4, CNTN6, COG3, COG7, COL1A1, COPB1, COPS3, COPS5, CORO1A, CPN2, CPS1, CREB1, CREBBP, CRIPTO, CRK,
CRKL, CRTAM, CRTAP, CRY1, CRYAA, CRYAB, CSDE1, CSE1L, CSF1, CSF2, CSF3, CSK, CSNK2A1, CSNK2A2, CSRP3, CTBP2, CTC1, CTCF, CTCFL, CTDP1, CTLA4, CTNNA1, CTNNB1, CTNNBIP1, CTPS2,
CTSG, CTSH, CUL1, CUL3, CUL4A, CUL4B, CUL5, CUL7, CWC27, CXADR, CXCL10, CXCR5, DAB1, DAB2, DAG1, DAZAP1, DAZL, DBF4, DBH, DCAF1, DCAF6, DCDC2, DCLRE1A, DCLRE1B, DCLRE1C,
DCUN1D3, DCX, DDA1, DDB1, DDOST, DDX1, DDX11, DDX20, DDX25, DDX42, DDX5, DEAF1, DEDD, DEK, DFFA, DGCR8, DGKZ, DHPS, DHX38, DHX9, DICER1, DKC1, DLC1, DLL1, DLL3,
DLX1, DLX2, DLX5, DLX6, DMBX1, DMC1, DMD, DNA2, DNAAF2, DNAJA3, DNAJC7, DND1, DNER, DNMT1, DNMT3A, DNMT3B, DOCK2, DOCK7, DPH5, DR1, DRD1, DRD2, DRP2, DSC3, DSCAML1,
DTL, DTX3L, DUSP1, DUT, DVL2, DYNLL1, DYNLRB1, DYRK1A, DZIP1, E2F1, E2F3, E4F1, ECT2, EDEM3, EED, EEF1E1, EEFSEC, EEPD1, EFTUD2, EGFR, EGLN1, EHD1, EIF2A, EIF2AK1, EIF2AK2,
EIF2AK3, EIF2AK4, EIF2B3, EIF2B4, EIF2S1, EIF2S2, EIF3B, EIF3E, EIF3H, EIF4A2, EIF4A3, EIF4E2, EIF4EBP1, EIF4EBP2, EIF4G1, EIF4G2, EIF4G3, EIF5, EIF5B, ELAVL1, ELF1, ELF4, ELK1, ELL, ELL3,
ELOA, ELP1, EMD, EME1, EMSY, EMX1, ENG, EOMES, EP300, EP400, EPB41L5, EPO, EPOR, ERBB2, ERBB3, ERBB4, ERCC1, ERCC2, ERCC3, ERCC4, ERCC6, ERCC6L2, ERCC8, ERG, ESCO2,
ESR1, ESR2, ESRRA, ETS1, ETV1, ETV5, EXO1, EYA1, EYA2, EYA3, EYA4, EZH2, EZR, F10, F7, FAAP24, FADS1, FAF1, FAF2, FAN1, FANCA, FANCD2, FANCG, FANCI, FANCL,
FANCM, FASLG, FBH1, FBN1, FBXO31, FBXO4, FBXO5, FBXO6, FBXO7, FBXW8, FCER1A, FCER2, FEM1B, FEN1, FER, FERMT1, FES, FGF12, FGF2, FGF3, FGF7, FGF8, FGF9, FGFR1, FGFRL1,
FH, FKBP4, FKBPL, FLII, FLNA, FLT3, FLVCR1, FN1, FNDC3A, FOXA1, FOXC1, FOXC2, FOXF1, FOXH1, FOXI1, FOXJ1, FOXM1, FOXN3, FOXN4, FOXO1, FOXO3, FOXO4, FOXP2, FOXP3, FOXRED2,
FRS2, FSBP, FSHR, FST, FSTL3, FUBP1, FUS, FUT8, FXR1, FYN, FYRD1, FZD3, FZD6, G2E3, GAB1, GAB2, GABARAP, GABARAPL1, GABPA, GABPB1, GALNT1, GALNT2, GALNT3, GART, GATA2,
GATA4, GBX2, GCGR, GCM1, GCN1, GDF11, GDF9, GDNF, GEN1, GH1, GHR, GHRHR, GHSR, GIMAP5, GINS1, GINS3, GINS4, GIPC1, GJA1, GJA10, GJA5, GJC1, GLI1, GLI2, GLI3,
GLMN, GLRB, GMNN, GNA11, GNA12, GNA13, GNAI3, GNAQ, GNAT2, GNB1, GNB2, GNB3, GNB4, GNL1, GOPC, GPAM, GPIHBP1, GPR183, GPS1, GPX1, GRB10, GRB14, GRB2, GREM1, GRK2,
GRK5, GRSF1, GSK3A, GSK3B, GTF2A2, GTF2E2, GTF2F2, GTF2H1, GTF2H2, GTF2H2C, GTF2H3, GTF2H4, GTF2I, GTF3C3, GTPBP4, GTPBP8, GTSE1, GZMB, H1-1, H1-2, H1-6, H2AX, H2AZ1, H3-3A, H3C1,
HACD3, HAND2, HAT1, HCFC1, HCLS1, HDAC1, HDAC11, HDAC2, HDAC3, HDAC4, HDAC5, HDAC6, HDAC9, HDGF, HDLBP, HELLS, HERC2, HERPUD2, HHEX, HINFP, HIPK1, HIPK2, HIPK3, HIRA, HIVEP1,
HLA-DOA, HLTF, HLX, HMG20A, HMGA1, HMGB1, HMGB2, HMGB3, HMGCR, HNF1A, HNF1B, HNF4A, HNRNPA1, HNRNPAB, HNRNPC, HNRNPD, HNRNPH1, HNRNPU, HOOK1, HOOK3, HOXA1, HOXA13, HOXA2, HOXA3, HOXA5,
HOXA6, HOXB1, HOXB13, HOXB2, HOXB5, HOXB6, HOXB7, HOXB8, HOXC10, HOXC4, HOXC5, HOXC6, HOXD1, HOXD10, HOXD13, HOXD3, HOXD4, HOXD8, HP1BP3, HPS4, HPX, HRAS, HSF1, HSF2, HSH2D,
HSP90AA1, HSP90AB1, HSP90B1, HSPA1L, HSPA4, HSPA5, HSPA8, HSPB1, HSPB8, HSPD1, HTATSF1, HTT, HUS1, IBTK, ICAM1, ICMT, IFI16, IFNAR1, IFNG, IFNLR1, IGF1, IGF1R, IGF2R, IGFBP2, IGFBP3,
IGFBP5, IGFBP7, IKBIP, IKBKB, IKBKG, IKZF1, IKZF2, IL10, IL11, IL12B, IL13, IL13RA1, IL17C, IL1A, IL1B, IL2, IL20RB, IL21, IL23A, IL27RA, IL2RA, IL31RA, IL4, IL4R, IL5,
IL6, IL6R, IL6ST, IL7, IL7R, ILF2, ILF3, ILK, IMPACT, INHA, INHBA, INHBB, INIP, INO80, INPP5D, INPP5J, INPP5K, INPPL1, INSR, INTS3, INVS, IQCB1, IRAK3, IRF4, IRS1,
IRS2, IRX4, ISOC2, ITCH, ITGA2, ITGA4, ITGA6, ITGAL, ITGAM, ITGB1, ITGB1BP1, ITPKB, JAG1, JAG2, JAK1, JAK2, JMJD6, JRKL, JUN, KAT14, KAT2A, KAT5, KAT6A, KAT6B, KAT8,
KATNA1, KDM1A, KDM1B, KDM3A, KDM3B, KDM5D, KHDRBS3, KIAA1217, KIF22, KIN, KIT, KITLG, KLF10, KLF12, KLF6, KLRK1, KMT2A, KMT2C, KMT2D, KMT2E, KNL1, KPNA1, KPNA2, KRAS, L3MBTL1,
LAMB1, LANCL2, LARGE2, LARP4, LARP4B, LATS1, LATS2, LAX1, LCK, LCOR, LCP1, LCP2, LDLR, LEF1, LEFTY2, LEP, LGR4, LHCGR, LHX1, LHX6, LHX8, LIF, LIG1, LIG3, LIG4,
LIN28B, LMNA, LMX1A, LMX1B, LPIN2, LRP6, LRP8, LRRC8A, LRRFIP1, LRRK2, LSM14B, LTA, LY6D, LY9, LYN, LYST, LZIC, MACROH2A1, MAEL, MAFG, MAGT1, MALT1, MAMDC2, MAP1B, MAP1LC3A,
MAP1LC3B, MAP2K5, MAP3K1, MAP3K12, MAP3K2, MAP3K20, MAP3K3, MAP3K7, MAP4K1, MAPK1, MAPK8, MAPK8IP3, MAPK9, MAPKAP1, MAPKAPK2, MAPKAPK5, MASP2, MAST2, MAT2A, MATR3, MAVS, MBD3, MBD4, MBNL1, MBP,
MBTD1, MC1R, MC4R, MCL1, MCM10, MCM3, MCM4, MCM5, MCM6, MCM7, MCM9, MDC1, MDGA2, MDM2, MDM4, MECOM, MED1, MED12, MED13, MED14, MED17, MEF2C, MEIS2, MELK, MEN1,
MEOX2, MESP2, METTL1, MFGE8, MGA, MGMT, MIA3, MIB1, MID1, MIF, MINK1, MIXL1, MKNK1, MLF1, MLH1, MLH3, MLLT10, MLLT3, MLXIPL, MMP14, MMP9, MND1, MOCS3, MORC1, MORC2,
MORC3, MORF4L1, MORF4L2, MOV10L1, MRE11, MRPS35, MRTFB, MSGN1, MSH2, MSH3, MSH5, MSH6, MSL3, MSN, MSX1, MSX2, MTA2, MTF2, MTIF3, MTNR1B, MTOR, MUS81, MYC, MYCBP2, MYF5,
MYF6, MYH9, MYLIP, MYLK2, MYOF, MYSM1, NAA10, NAA15, NAA16, NAA50, NABP1, NABP2, NAMPT, NASP, NAV1, NBN, NCAPD2, NCAPD3, NCBP1, NCBP2, NCF1, NCF1B, NCF2, NCF4, NCK1,
NCK2, NCOA3, NCOA6, NCOR1, NCOR2, NCR1, NDC80, NDNF, NDRG3, NECTIN2, NEDD4, NEIL1, NEIL3, NEK2, NEK4, NETO1, NEURL1, NEXN, NF1, NF2, NFAM1, NFAT5, NFATC2, NFATC3, NFE2L2,
NFIX, NFKB1, NFKB2, NFKBIA, NFKBID, NFKBIE, NFYC, NGF, NHEJ1, NIPBL, NIPSNAP2, NKAP, NKX2-1, NKX2-2, NKX2-3, NKX2-5, NKX2-6, NKX3-1, NKX6-1, NLK, NMT1, NMT2, NOBOX, NOD2, NODAL,
NOL8, NONO, NOS2, NOS3, NOTCH1, NOTCH2, NOTCH3, NOTCH4, NPAS2, NPHP1, NPHP4, NR0B1, NR1H2, NR1H3, NR1H4, NR1I2, NR2C2, NR2E3, NR2F2, NR3C1, NR4A3, NR5A1, NR5A2, NR6A1, NRAS,
NRCAM, NRDC, NRG1, NSMCE2, NTF3, NTF4, NTRK1, NUCB1, NUCLEOLIN, NUDC, NUMB, NUMBL, NUP107, NUP35, NUP37, NUP43, NUP85, OBSL1, ODF2, OGA, ONECUT1, OPN3, OPN4, ORC6, OSGIN2,
OSM, OTX1, OXSR1, OXTR, P4HA2, PA2G4, PABPC1, PAFAH1B1, PAFAH1B2, PAFAH1B3, PAICS, PAK2, PALB2, PAN2, PARD6B, PARG, PARN, PARP1, PARP2, PARP4, PATZ1, PAX1, PAX6, PAX7, PAXIP1,
PBK, PBRM1, PBX1, PBX3, PCBP2, PCDH12, PCDH18, PCDH8, PCDH9, PCM1, PCNA, PCSK9, PDC, PDCD10, PDGFB, PDGFRB, PDK1, PDLIM3, PDPK1, PDX1, PEBP1, PECAM1, PELI1, PEX14, PEX2,
PEX6, PEX7, PGAP1, PGF, PGR, PHB2, PHGDH, PHIP, PHKG2, PIAS2, PICALM, PICK1, PIDD1, PIF1, PIK3C2A, PIK3CB, PIK3R1, PIK3R2, PIK3R3, PIK3R4, PINK1, PITPNM1, PITX1, PITX2, PIWIL2,
PKN1, PKN2, PKNOX1, PLAGL2, PLCG2, PLD1, PLEK, PLEKHA1, PLK1, PLK4, PLOD3, PLPP1, PLPP3, PLSCR1, PLXNA2, PLXNA3, PML, PMS1, PMS2, PMS2P3, PNKP, POFUT1, POGK, POLA1, POLD3,
POLDIP3, POLE2, POLH, POLL, POLQ, POT1, POU1F1, POU2F1, POU2F3, POU5F1, POU6F1, POU6F2, PPARA, PPARG, PPARGC1A, PPARGC1B, PPAT, PPIA, PPP2CA, PPP2R1A, PPP6C, PPP6R1, PPP6R2, PPP6R3, PRAM1,
PRDM16, PRDX1, PRDX2, PRDX3, PRIM2, PRKAA1, PRKAB2, PRKACA, PRKACB, PRKCA, PRKCB, PRKCD, PRKCI, PRKCZ, PRKDC, PRKRA, PRLR, PRMT5, PROCR, PROX1, PRP4K, PRPF19, PRPF8, PRRX1, PRSS3P2,
PRSS8, PSEN1, PSEN2, PSIP1, PSMC3, PSMC3IP, PSMC5, PSMD10, PSRC1, PTCD2, PTCD3, PTCH1, PTEN, PTER, PTGES3, PTK2, PTK2B, PTPN1, PTPN11, PTPN2, PTPRA, PTPRC, PTPRF, PTPRG, PTPRJ,
PTPRK, PTPRN, PTX3, PUM1, PUM2, PURB, PUS1, PVR, PWWP3A, PXDN, PXDNL, PXN, PYGO2, QSER1, R3HDM1, RAB23, RAB27A, RAB3A, RAB3D, RAB5A, RAB6A, RAC2, RACGAP1, RAD1, RAD17,
RAD18, RAD21, RAD23A, RAD50, RAD51, RAD51AP1, RAD51B, RAD51C, RAD51D, RAD52, RAD54B, RAD54L, RAET1E, RAG1, RAG2, RANBP2, RARA, RARB, RARG, RASSF1, RB1, RB1CC1, RBBP4, RBBP5, RBBP6,
RBBP7, RBBP8, RBL1, RBL2, RBM14, RBM15, RBM25, RBM5, RBP4, RBPJ, RC3H1, RCOR1, RDM1, REC8, RECQL, RECQL4, RECQL5, RELA, RELB, RELN, RERG, REST, REV1, RFC1, RFC2,
RFC3, RFC4, RFC5, RFWD3, RFX5, RFXANK, RGR, RGS9BP, RHO, RHOH, RHOQ, RHOT1, RIF1, RIGI, RINT1, RIPK2, RIPK3, RMI1, RNASEH2A, RNF10, RNF103, RNF14, RNF144A, RNF168, RNF2,
RNF20, RNF4, RNF5, RNF6, RNF8, ROBO1, ROCK1, ROCK2, ROR2, RORA, RORB, RP1, RPA1, RPA2, RPA3, RPGRIP1L, RPL22, RPS11, RPS3, RPS6, RPS6KA3, RPS6KB1, RRAS2, RREB1, RRH,
RRM1, RSF1, RTCB, RTEL1, RTF1, RTKN2, RTRAF, RTTN, RUNX1, RUVBL1, RUVBL2, RXRA, RXRG, RYK, SAFB, SAG, SAP25, SART1, SASS6, SATB1, SATB2, SBK1, SCAF8, SCAP, SCRIB,
SCUBE1, SCYL2, SCYL3, SDCBP, SEH1L, SEMA3C, SENP1, SEPSECS, SEPTIN2, SERBP1, SERPINA3, SERPINB9, SET, SETD2, SETD5, SETDB1, SETX, SF3B1, SF3B6, SFN, SFPQ, SFRP1, SFRP2, SGO1, SH2B2,
SH2B3, SH2D1A, SH2D2A, SH2D3A, SH3GL1, SH3GL2, SH3GL3, SHB, SHC1, SHC3, SHH, SHPRH, SHROOM2, SIAH1, SIK2, SIN3A, SIRPG, SIRT1, SIRT6, SIRT7, SIX1, SIX4, SIX5, SKAP1, SKAP2,
SKI, SKIL, SLA2, SLC12A2, SLC24A1, SLF1, SLK, SLX1A, SLX4, SMAD1, SMAD2, SMAD3, SMAD4, SMAD5, SMAD7, SMAP1, SMARCA1, SMARCA2, SMARCA4, SMARCA5, SMARCAD1, SMARCB1, SMARCC1, SMARCE1, SMC1A,
SMC2, SMC3, SMC4, SMC5, SMC6, SMCHD1, SMG1, SMG6, SMNDC1, SMO, SND1, SNIP1, SNRPA, SNW1, SOCS1, SOCS2, SOCS3, SOCS5, SOCS7, SOD1, SOD2, SORBS1, SOX10, SOX17, SOX2,
SOX4, SOX5, SOX6, SOX7, SOX8, SOX9, SP1, SP100, SP3, SPAG9, SPI1, SPIB, SPIN1, SPIN2A, SPIN2B, SPIN3, SPINK5, SPOCK3, SPTA1, SQSTM1, SRA1, SRC, SRCIN1, SREBF2, SRF,
SRI, SRP14, SRP54, SRP9, SRPK1, SRPK2, SRPRB, SRRT, SRSF1, SRSF10, SS18, SSRP1, STAC, STAR, STAT1, STAT3, STAT4, STAT5A, STAT5B, STAT6, STAU1, STK26, STK4, STN1, STRBP,
STT3B, STUB1, STX12, STX2, STX3, STXBP4, SUB1, SUMO1, SUMO2, SUPT16H, SUPT6H, SUZ12, SWAP70, SYK, SYNCRIP, SYNJ1, SYNJ2, TACC3, TAF1, TAF11, TAF15, TAF2, TAF4, TAF9, TAF9B,
TAOK2, TARBP2, TARDBP, TARS1, TBL1X, TBL1XR1, TBP, TBR1, TBX1, TBX18, TBX19, TBX21, TBX3, TBX5, TBX6, TBXT, TCAP, TCEA1, TCERG1, TCF15, TCF25, TCF3, TCF7L1, TCF7L2, TDG,
TDP1, TDP2, TDRD1, TDRD6, TEAD1, TEAD2, TEAD4, TELO2, TENT4A, TEP1, TERF1, TERF2, TERF2IP, TERT, TEX15, TFAM, TFAP4, TFCP2L1, TFDP1, TFE3, TGFB1, TGFB2, TGFB3, TGFBR1, TGFBR2,
TGFBR3, THBD, THEMIS, THOC1, THOC6, THRA, THRAP3, THRB, THY1, THYN1, TICAM1, TICRR, TIMELESS, TINF2, TIPIN, TJP1, TLK1, TLK2, TLN1, TMF1, TMOD1, TMPO, TNC, TNF, TNFRSF11A,
TNFRSF11B, TNFRSF13B, TNFRSF1A, TNFRSF1B, TNFRSF4, TNFSF11, TNFSF13, TNFSF13B, TNFSF14, TNFSF4, TNKS, TNKS2, TNNI3, TNRC6A, TNRC6B, TNRC6C, TNS3, TOP1, TOP2A, TOP2B, TOPBP1, TP53, TP53BP1, TP53BP2, TP63,
TPD52, TPR, TRA2B, TRADD, TRAF2, TRAF3, TRAF3IP2, TRAF4, TRAF5, TRAF6, TRAP1, TREML2, TRERF1, TREX1, TRIB3, TRIM15, TRIM16, TRIM21, TRIM24, TRIM25, TRIM27, TRIM28, TRIM36, TRIM37, TRIP13,
TRMT6, TRPC3, TRPM1, TRPM7, TRPV2, TRRAP, TSC1, TSC2, TSHR, TSNAX, TSR1, TTC5, TTF1, TTI1, TTI2, TTK, TTLL1, TUBB, TUBB4B, TULP1, TULP3, TWNK, U2AF2, UACA, UBAC2,
UBD, UBE2A, UBE2B, UBE2D3, UBE2I, UBE2L3, UBE2N, UBE2V2, UBE3A, UBE4B, UBP1, UBR2, UBR5, UBXN6, UHMK1, UHRF1, UIMC1, ULBP3, UNC119, UNC13D, UNC5C, UNG, UQCRFS1, URI1, USF1,
USF2, USP1, USP10, USP28, USP3, USP33, USP4, USP7, USP9X, UVRAG, VAV1, VAV2, VAV3, VCAM1, VCL, VCP, VDR, VEGFA, VEGFB, VHL, VLDLR, VNN1, VPS54, VRK1, WBP2NL,
WDHD1, WDR33, WDR4, WDR44, WDR5, WDR77, WDTC1, WEE1, WNK1, WNT1, WNT3A, WNT4, WRAP53, WRN, WRNIP1, WT1, WWC1, WWP1, XIAP, XPA, XRCC1, XRCC2, XRCC3, XRCC4, XRCC5,
XRCC6, XRN2, XRRA1, YBX1, YBX2, YBX3, YES1, YOD1, YTHDF2, YWHAB, YWHAE, YWHAG, YWHAH, YWHAQ, YWHAZ, YY1, ZAN, ZAP70, ZBTB18, ZC3H8, ZEB1, ZEB2, ZFP36L2, ZFPM2, ZGRF1,
ZIC2, ZIC3, ZMYND11, ZNF106, ZNF148, ZNF3, ZP2, ZP3, ZSCAN4, ZWILCH
